Organism: Drosophila melanogaster
Source: FlyBase gene groups

Members (12):
Ada2b, Cdc5, CG10565, CG1620, CG16779, CG31875, CG7556, CoRest, E(z), Gug, MTA1-like, Smr

Gene group: Sant-myb domain transcription regulators (SANT-MYB-TR)
Identifier: FBgg0000755
Parent terms: subgroup of Sant-myb domain proteins (SANT-MYB)
